# signaling receptor binding

Organism: Macaca mulatta
Source: Gene Ontology annotations
Aspect: molecular function
Further genes annotated only to more specific terms: 818
Evidence codes: IBA biological aspect of ancestor; IEA electronic annotation; ISS sequence or structural similarity

Binding to one or more specific sites on a receptor molecule, a macromolecule that undergoes combination with a hormone, neurotransmitter, drug or intracellular messenger to initiate a change in cell function.

Genes annotated directly (5):
- ADIPOQ (adiponectin, C1Q and collagen domain containing): enables, IEA; ISS
- ANG (angiogenin): enables, ISS
- FGB (fibrinogen beta chain): enables, IEA | contributes to, IEA
- GAS6 (growth arrest specific 6): enables, IEA; ISS
- TGFB2 (transforming growth factor beta 2): enables, ISS; IEA

Genes annotated directly: enables, IEA (167):
LCN1, KNG1, ABCA1, GBA1, A0A5F7ZAL9, WNT11, FN1, EDN1, GLMN, ZDHHC17, CTNNB1, STRAP, F2R, PECR, WNT16, PDPN, RASA1, HJV, LOC696117, PLAT, SCP2, ERBB2, NGF, MSTN, WNT8B,
NPPB, NTN3, CD2, LRIG2, ANGPT1, SEMA3G, CLU, LAMA2, LAMA5, TRAF3IP2, MBL2, PANX1, WNT10A, WNT3A, WNT6, SERPINE1, IAPP, GIPC1, LAMA4, RND1, IZUMO1R, SCYL2, WIPI1, NTF3, FGG,
WNT9A, IZUMO1, LOC106994757, NCK1, STX1B, ABCA12, LPL, C1QL1, PDGFRB, WNT10B, SEMA4D, DNAJB11, NCOA2, DVL3, A0A5F7Z9Q7, A0A1D5QE29, F6ZX97, F2, REN, TNFSF14, INHA, LIF, TLR4, APOE, LBP,
MSN, IL17RC, TLR6, BDNF, MYO1C, GABRB3, BAG6, PARK7, RSPO3, GLA, APOA2, ARPP19, ERBIN, HRG, LAMA3, AMH, WNT2B, SMARCD3, WNT9B, WNT8A, PTPRC, BOK, TESPA1, WNT3, RGMA,
ITPRID1, EPHB2, CDH5, WNT1, DMTN, INHBA, MTSS1, RSPO2, AR, HCST, DPP4, ASIP, JAK2, PTPA, SERPINE2, CD58, WNT2, APOA1, IFNL1, NPFF, WNT7A, NPPA, LRRC4B, FGA, CD160,
RARA, MCHR1, RAB8B, ARRB2, WNT7B, DDX54, HFE, WNT5B, GDF11, C1QTNF2, NPPC, WNT4, ITPRID2, WNT5A, LEPROT, LGI1, SSTR3, STAT3, PEX14, HNF4A, NRIP1, A0A5F7ZV16, NTF4, ARTN, CTNND1,
RIPK2, LRP6, IL27, PLAUR, GJA1, NOL3, TSPAN9, EDA, IL20, FKBP1B, PSMC5, TRPC1, SYK, IFNL3, CNTFR, TGFBR1, AGRP

Genes annotated directly: enables, IBA (73):
- A0A1D5QFT2
- A0A5F8A6E2
- A0A5F8AGU7
- ANGPTL2 (angiopoietin like 2)
- ANGPTL6 (angiopoietin like 6)
- BEX1 (brain expressed X-linked 1)
- BEX3 (brain expressed X-linked 3)
- BLK (BLK proto-oncogene, Src family tyrosine kinase)
- BTN1A1 (butyrophilin subfamily 1 member A1)
- BTN3A3 (butyrophilin subfamily 3 member A3)
- BTNL8 (butyrophilin like 8)
- CAPRIN2 (caprin family member 2)
- CASK (calcium/calmodulin dependent serine protein kinase)
- CD276 (CD276 molecule)
- CD4 (CD4 molecule)
- EGFL7 (EGF like domain multiple 7)
- ERMAP (erythroblast membrane associated protein)
- F6V1R9
- F7FPV8
- FCN2 (ficolin 2)
- FCN3 (ficolin 3)
- FGR (FGR proto-oncogene, Src family tyrosine kinase)
- FRK (fyn related Src family tyrosine kinase)
- GUSBA (glucuronidase, beta, a)
- H9H2Y6
- HCK (HCK proto-oncogene, Src family tyrosine kinase)
- HGF (hepatocyte growth factor)
- HHLA2 (HHLA2 member of B7 family)
- ICOSLG (inducible T cell costimulator ligand)
- IGFL1 (IGF like family member 1)
- IGFL4 (IGF like family member 4)
- ILK (integrin linked kinase)
- LCK (LCK proto-oncogene, Src family tyrosine kinase)
- LOC100426197 (class I histocompatibility antigen, Gogo-B*0101 alpha chain)
- LOC106995452 (saoe class I histocompatibility antigen, A alpha chain-like)
- LOC106996466
- LOC114675624
- LOC694004
- LOC694372 (class I histocompatibility antigen, Gogo-B*0103 alpha chain-like)
- LOC696048 (protein BEX2)
- LOC697527 (butyrophilin subfamily 2 member A1-like)
- LOC712405
- LOC719702 (HLA class I histocompatibility antigen, B-46 alpha chain-like)
- LOC720132
- LOC723030
- LPA (lipoprotein(a))
- LYN (LYN proto-oncogene, Src family tyrosine kinase)
- MAMU-A3 (major histocompatibility complex, class I, A)
- MAMU-F (major histocompatibility complex, class I, F)
- MPP1 (MAGUK p55 scaffold protein 1)
- NHERF4 (NHERF family PDZ scaffold protein 4)
- NPVF (neuropeptide VF precursor)
- NSG1 (neuronal vesicle trafficking associated 1)
- NXPH2 (neurexophilin 2)
- NXPH4 (neurexophilin 4)
- PDZK1 (PDZ domain containing 1)
- PIK3AP1 (phosphoinositide-3-kinase adaptor protein 1)
- PIK3IP1 (phosphoinositide-3-kinase interacting protein 1)
- PLA2G2C (phospholipase A2 group IIC)
- PLG (plasminogen)
- PTK6 (protein tyrosine kinase 6)
- RSPO1 (R-spondin 1)
- RSPO4 (R-spondin 4)
- SCT (secretin)
- SRMS (src-related kinase lacking C-terminal regulatory tyrosine and N-terminal myristylation sites)
- TENM1 (teneurin transmembrane protein 1)
- TENM2 (teneurin transmembrane protein 2)
- TENM3 (teneurin transmembrane protein 3)
- TENM4 (teneurin transmembrane protein 4)
- THPO (thrombopoietin)
- TYROBP (transmembrane immune signaling adaptor TYROBP)
- WIF1 (WNT inhibitory factor 1)
- YES1 (YES proto-oncogene 1, Src family tyrosine kinase)

Genes annotated directly: enables, IBA; IEA (21):
ANGPTL1, ANKRD13C, APP, BANK1, CADM1, CNPY3, CNPY4, CRTAM, IGFL3, MAMU-E, NHERF2, NRG2, NRG3, NXPH1, NXPH3, OSTN, PKD2, PLA2G1B, SRPX2, TIGIT, VTCN1

Genes annotated directly: enables, IEA; IBA (5):
- NHERF1 (NHERF family PDZ scaffold protein 1)
- NRG1 (neuregulin 1)
- SRC (SRC proto-oncogene, non-receptor tyrosine kinase)
- MOG (myelin oligodendrocyte glycoprotein)
- RARRES2 (retinoic acid receptor responder 2)

Identifier: GO:0005102
Parent terms: is a protein binding
Child terms with annotated genes: G protein-coupled receptor binding (237); Notch binding (24); patched binding (6); receptor tyrosine kinase-like orphan receptor binding (1); scavenger receptor binding (2); cytokine receptor binding (247); insulin receptor binding (18); insulin-like growth factor receptor binding (12); ErbB-2 class receptor binding (1); integrin binding (106); aryl hydrocarbon receptor binding (8); benzodiazepine receptor binding (2); semaphorin receptor binding (23); receptor tyrosine kinase binding (63); acetylcholine receptor binding (9); receptor serine/threonine kinase binding (21); apolipoprotein receptor binding (6); immunoglobulin receptor binding (15); glutamate receptor binding (29); Toll-like receptor binding (11); neuropilin binding (15); RIG-I binding (2); neurexin family protein binding (14); MHC protein binding (23); T cell receptor binding (6); CD4 receptor binding (7); CD8 receptor binding (1); peroxisome proliferator activated receptor binding (6); ErbB-3 class receptor binding (5); natural killer cell lectin-like receptor binding (9); ephrin receptor binding (23); Roundabout binding (4); RAGE receptor binding (5); GABA receptor binding (12); hormone receptor binding (36); lipoprotein particle receptor binding (25); growth factor receptor binding (119); receptor-receptor interaction (3); neuroligin family protein binding (4); transferrin receptor binding (11); leptin receptor binding (4); netrin receptor binding (2)
